Organism: Schizosaccharomyces pombe
Source: PomBase single-locus phenotype annotations

Genes whose perturbation gives this phenotype (15):
- ccp1 (CENP-A histone disassembly chaperone Ccp1): ccp1delta (deletion, microscopy) PMID:27666591; ccp1delta (deletion, cell growth assay) PMID:34810257
- cid12 (poly(A) polymerase Cid12): cid12delta (deletion, microscopy) PMID:16738311
- clr4 (histone lysine H3-K9 methyltransferase (Suv39) Clr4): clr4delta (deletion, Other) PMID:21151114
- cnp1 (centromere-specific histone H3 CENP-A): cnp1-halftail (partial_amino_acid_deletion, Not assayed or wild type, microscopy) PMID:25619765; cnp1-quartertail (partial_amino_acid_deletion, Not assayed or wild type, microscopy) PMID:25619765; cnp1-tailswap (fusion_or_chimera, Not assayed or wild type, microscopy) PMID:25619765
- csm1 (microtubule-site clamp monopolin complex subunit Csm1/Pcs1): csm1delta (deletion, microscopy) PMID:19758558
- cut3 (condensin complex SMC subunit Smc4): cut3-477 (amino_acid_mutation, Not assayed or wild type, Co-immunoprecipitation experiment) PMID:21633354
- dfp1 (Hsk1-Dfp1 kinase complex regulatory subunit Dfp1): dfp1-3A (amino_acid_mutation, Not assayed or wild type, microscopy) PMID:31000521
- mis12 (MIS12/MIND complex Mis12): mis12-537 (amino_acid_mutation, Not assayed or wild type, microscopy) PMID:19217403
- mis14 (MIS12/MIND complex Mis14/Nsl1): mis14-271 (amino_acid_mutation, Not assayed or wild type, microscopy) PMID:15369671
- mis18 (kinetochore protein Mis18): mis18-262 (amino_acid_mutation, Not assayed or wild type, microscopy) PMID:19217403
- mis6 (centromere connector protein mis6): mis6-302 (amino_acid_mutation, Not assayed or wild type, microscopy) PMID:25375240
- raf1 (CLRC ubiquitin ligase complex WD repeat subunit Raf1/Dos1): raf1delta (deletion, microscopy) PMID:23267073
- raf2 (CLRC ubiquitin ligase complex subunit Raf2): raf2delta (deletion, microscopy) PMID:23267073
- scm3 (CENP-A histone chaperone Scm3): scm3-19 (amino_acid_mutation, Not assayed or wild type, microscopy) PMID:19217403; scm3-CT (partial_amino_acid_deletion, Ectopic, microscopy) PMID:38084929; scm3-6 (amino_acid_mutation, Not assayed or wild type, microscopy) PMID:19217403
- swi6 (heterochromatin (HP1) family chromodomain protein Swi6): swi6-sm1 (unknown, Not assayed or wild type, microscopy) PMID:31000521

Further genes annotated to more specific terms (38):
- ago1 (argonaute)
- alm1 (nucleoporin Alm1)
- ams2 (GATA-type transcription factor Ams2)
- cbp1 (ARS-binding protein Cbp1)
- chp1 (heterochromatin (HP1) family chromodomain protein Chp1)
- chp2 (heterochromatin (HP1) family chromodomain protein Chp2)
- cid14 (TRAMP complex poly(A) polymerase subunit Cid14)
- clr3 (class 2 histone deacetylase Clr3)
- cul4 (CLRC complex subunit, cullin 4)
- epe1 (Jmjc domain-containing protein Epe1)
- eso1 (mitotic cohesin N-acetyltransferase/DNA polymerase eta Eso1 fusion protein)
- fft3 (protein Fft3)
- fta6 (protein Fta6)
- gar2 (nucleolin)
- hhf1 (histone H4 h4.1)
- hht2 (histone H3 h3.2)
- hht3 (histone H3 h3.3)
- hrp3 (CHD family chromatin remodeller Hrp3)
- iec1 (Ino80 complex subunit Iec1)
- iec5 (Ino80 complex subunit Iec5)
- lem2 (LEM domain nuclear inner membrane protein Heh1/Lem2)
- mis15 (kinetochore protein Mis15)
- mlo3 (RNA-binding protein Mlo3)
- msc1 (Swr1 complex histone demethylase subunit Msc1)
- nht1 (Ino80 complex HMG box subunit Nht1)
- nuf2 (protein Nuf2)
- pob3 (histone H2A-H2B chaperone, FACT complex subunit Pob3)
- pof3 (F-box protein Pof3)
- poz1 (protein Poz1)
- psc3 (mitotic cohesin complex non-SMC subunit Psc3)
- psm3 (cohesin subunit Psm3)
- rpt4 (proteasome regulatory subunit Rpt4)
- set1 (histone H3-K4 methyltransferase Set1)
- sfh1 (RSC complex subunit Sfh1)
- SPOM_SPAC9G1.08C (phospholipase)
- taz1 (telomere length regulator)
- tfs1 (transcription elongation factor Tfs1)
- tor1 (TORC2 serine/threonine protein kinase Tor1)

Phenotype: normal protein localization to centromere during vegetative growth
A cell phenotype observed in the vegetative growth phase of the life cycle in which the localization of a protein to the centromere of a chromosome is normal (i.e. indistinguishable from wild type).
Identifier: FYPO:0002574
Synonyms: normal protein localisation to centromere during vegetative growth; normal protein localisation to chromosome, centromeric region during vegetative growth; normal protein localization to chromosome, centric region during vegetative growth; normal protein localization to chromosome, centromeric region during vegetative growth
Parent terms: is a normal protein localization during vegetative growth; is a normal protein localization to centromere
Child terms with annotated genes: normal protein localization to centromeric chromatin (38); normal protein localization to centromere central core (7)
